negative regulation of protein catabolic process
Danio rerio, Gene Ontology annotations

Any process that stops, prevents or reduces the frequency, rate or extent of protein catabolic process.

Identifier: GO:0042177
Synonyms: down regulation of cellular protein breakdown; down regulation of cellular protein catabolic process; down regulation of cellular protein catabolism; down regulation of cellular protein degradation; down regulation of protein catabolic process; down-regulation of cellular protein breakdown
Parent terms: is a negative regulation of catabolic process; is a regulation of protein catabolic process; is a negative regulation of protein metabolic process
Regulates: negatively regulates protein catabolic process
Child terms with annotated genes: negative regulation of membrane protein ectodomain proteolysis (2); negative regulation of proteasomal protein catabolic process (6); negative regulation of ubiquitin-dependent protein catabolic process (8)
Aspect: biological process
Evidence codes: IBA biological aspect of ancestor; ISS sequence or structural similarity

Genes annotated directly (5):
- atraid (all-trans retinoic acid induced differentiation factor): involved in, ISS
- azin1a (antizyme inhibitor 1a): involved in, IBA
- azin1b (antizyme inhibitor 1b): involved in, IBA
- mad2l2 (mitotic arrest deficient 2 like 2): involved in, ISS
- sirt2 (sirtuin 2 (silent mating type information regulation 2, homolog) 2 (S. cerevisiae)): involved in, ISS

Further genes annotated to more specific terms (12):
bag6l hsp90ab1 n4bp1 prmt6 psmf1 timp4.2 timp4.3 ubxn1 ubxn2a wdr20a wdr20b zmp:0000000529
